Transcription factor: PDR8 (Pdr8p)
Organism: Saccharomyces cerevisiae
Source: TFLink, small- and large-scale evidence

Targets (53):
- ARG4 (argininosuccinate lyase ARG4)
- ATP7 (F1F0 ATP synthase subunit d)
- AZR1 (azole transporter)
- BAT2 (branched-chain-amino-acid transaminase BAT2)
- CIN5 (Cin5p)
- CTT1 (catalase T)
- DAK2 (dihydroxyacetone kinase)
- DBP7 (putative ATP-dependent RNA helicase)
- ERG8 (phosphomevalonate kinase)
- GIT1 (Git1p)
- GPH1 (glycogen phosphorylase)
- GPX2 (glutathione peroxidase GPX2)
- GTT2 (glutathione transferase GTT2)
- HSP82 (Hsp90 family chaperone HSP82)
- IMA5 (oligo-1,6-glucosidase IMA5)
- LEU1 (3-isopropylmalate dehydratase LEU1)
- LEU3 (leucine-responsive transcriptional regulator LEU3)
- MBF1 (multiprotein-bridging factor 1)
- MF(ALPHA)1 (Mf(Alpha)1p)
- MNN1 (alpha-1,3-mannosyltransferase MNN1)
- MUM3 (Mum3p)
- NEJ1 (Nej1p)
- OAC1 (Oac1p)
- PDR15 (ATP-binding cassette multidrug transporter PDR15)
- PDR5 (ATP-binding cassette multidrug transporter PDR5)
- PDR8 (Pdr8p)
- PHO11 (acid phosphatase PHO11)
- PHO5 (acid phosphatase PHO5)
- PHO8 (alkaline phosphatase PHO8)
- PHO89 (Pho89p)
- PHR1 (deoxyribodipyrimidine photo-lyase PHR1)
- PIB2 (Pib2p)
- POR2 (putative porin POR2)
- PRE5 (proteasome core particle subunit alpha 6)
- PTR2 (Ptr2p)
- PUS2 (pseudouridine synthase PUS2)
- QDR1 (multidrug transporter)
- QDR2 (cation transporter)
- RFA2 (Rfa2p)
- RHO5 (Rho family GTPase RHO5)
- RIX1 (Rix1p)
- SCD6 (Scd6p)
- SMB1 (mRNA splicing protein SMB1)
- SNG1 (Sng1p)
- SNQ2 (ATP-binding cassette transporter SNQ2)
- SWI1 (Swi1p)
- TIP1 (putative lipase)
- TIP20 (Tip20p)
- TMT1 (trans-aconitate 3-methyltransferase)
- TOS6 (Tos6p)
- YDJ1 (type I HSP40 co-chaperone YDJ1)
- YNK1 (nucleoside diphosphate kinase)
- YOR1 (ATP-binding cassette transporter YOR1)
